livJHMGF iModulon
Synechococcus elongatus PCC 7942, iModulonDB, dataset elprecise300

Category: uncharacterized
Method: independent component analysis of an RNA expression compendium
Expression variance explained: 0.24%

Member genes:
- Synpcc7942_0726
- Synpcc7942_1377
- Synpcc7942_2492
- Synpcc7942_2493
- Synpcc7942_2494
- Synpcc7942_2495
- Synpcc7942_2496
- Synpcc7942_2497
